Organism: Gallus gallus
Source: Gene Ontology annotations
Aspect: molecular function
Further genes annotated only to more specific terms: 312
Evidence codes: IEA electronic annotation

Genes annotated directly (2):
- FBP1 (fructose-bisphosphatase 1): enables, IEA
- FBP2 (fructose-bisphosphatase 2): enables, IEA

GO term: phosphoric ester hydrolase activity
Catalysis of the reaction: RPO-R' + H2O = RPOOH + R'H. This reaction is the hydrolysis of any phosphoric ester bond, any ester formed from orthophosphoric acid, O=P(OH)3.
Identifier: GO:0042578
Parent terms: is a hydrolase activity, acting on ester bonds
Child terms with annotated genes: phosphoric diester hydrolase activity (78); phosphatase activity (235); triphosphoric monoester hydrolase activity (1); diphosphoric monoester hydrolase activity (1); phosphoric triester hydrolase activity (1)
